Zfp407 (zinc finger protein 407)
Mus musculus, TransmiR v3, ChIP-seq

Level 1: binding at a predicted promoter (25):
mmu-mir-101c mmu-mir-106b mmu-mir-12188 mmu-mir-12191 mmu-mir-1271 mmu-mir-128-1 mmu-mir-138-2 mmu-mir-1945 mmu-mir-1946b mmu-mir-1956 mmu-mir-25 mmu-mir-3064 mmu-mir-3086 mmu-mir-350 mmu-mir-505 mmu-mir-5104b mmu-mir-695 mmu-mir-6993 mmu-mir-7055 mmu-mir-7073 mmu-mir-7088 mmu-mir-7666 mmu-mir-7673 mmu-mir-8111 mmu-mir-93

Level 2: binding at a promoter supported by high-throughput data (74):
mmu-mir-103-1, mmu-mir-1191a, mmu-mir-1306, mmu-mir-15b, mmu-mir-16-2, mmu-mir-1898, mmu-mir-1929, mmu-mir-1938, mmu-mir-1950, mmu-mir-1958, mmu-mir-1964, mmu-mir-22, mmu-mir-28c, mmu-mir-3057, mmu-mir-3069, mmu-mir-3094, mmu-mir-3103, mmu-mir-32, mmu-mir-331, mmu-mir-3473a, mmu-mir-3569, mmu-mir-3618, mmu-mir-5116, mmu-mir-5125, mmu-mir-5133,
mmu-mir-5622, mmu-mir-6345, mmu-mir-6359, mmu-mir-6418, mmu-mir-6541, mmu-mir-6902, mmu-mir-6911, mmu-mir-6912, mmu-mir-6952, mmu-mir-6959, mmu-mir-6960, mmu-mir-6964, mmu-mir-698, mmu-mir-6984, mmu-mir-6998, mmu-mir-7008, mmu-mir-7013, mmu-mir-7016, mmu-mir-7024, mmu-mir-7026, mmu-mir-7028, mmu-mir-7036a, mmu-mir-7038, mmu-mir-7046, mmu-mir-7052,
mmu-mir-7054, mmu-mir-706, mmu-mir-7061, mmu-mir-7067, mmu-mir-7068, mmu-mir-7069, mmu-mir-7075, mmu-mir-7079, mmu-mir-7089, mmu-mir-709, mmu-mir-7116, mmu-mir-719, mmu-mir-7219, mmu-mir-7225, mmu-mir-7237, mmu-mir-7578, mmu-mir-7646, mmu-mir-7648, mmu-mir-7661, mmu-mir-7665, mmu-mir-7682, mmu-mir-8098, mmu-mir-8118, mmu-mir-9769
